Organism: Mus musculus
Source: miEAA, miRTarBase mature

microRNAs (4):
mmu-let-7b-5p, mmu-miR-362-5p, mmu-miR-875-3p, mmu-miR-875-5p

microRNA set: Slc15a2
